TG(18:2(9Z,12Z)/22:5(4Z,7Z,10Z,13Z,16Z)/18:3(9Z,12Z,15Z))
Homo sapiens, Harmonizome dataset HMDB Metabolites of Enzymes

Link: http://www.hmdb.ca/metabolites/HMDB52734
Set type: metabolite
Association: protein-metabolite associations by manual literature curation
Measurement: association by literature curation

Genes (34):
APOA1, APOA4, APOA5, APOB, APOC3, APOE, CD36, CEL, CES1, CETP, CPT1A, CPT1B, CPT2, DGAT1, DGAT2, LIPA, LIPC, LIPE, LIPF, LIPG, LPL, MGLL, MOGAT1, MOGAT2, MOGAT3,
MTTP, P4HB, PLB1, PNLIP, PNLIPRP1, PNLIPRP2, PNPLA3, PNPLA4, SLC27A1
